Mzf1 (myeloid zinc finger 1)
Mus musculus, TFLink, small-scale evidence

Targets (2):
- Sell (selectin, lymphocyte): inferred by curator [TRRUST]; PMID 19041738, 29087512
- Sod3 (superoxide dismutase 3, extracellular): inferred by curator [TRRUST]; PMID 12374566, 29087512
